Organism: Homo sapiens
Source: Probes & Drugs

Targets (10):
- LAP (Laryngeal adductor paralysis): biochemical pActivity 4.61
- MRGPRX4 (MAS related GPR family member X4): cellular pActivity 6.0
- NFKB1 (nuclear factor kappa B subunit 1): biochemical pActivity 5.73
- NFKB2 (nuclear factor kappa B subunit 2): biochemical pActivity 5.73
- PHKA2 (phosphorylase kinase regulatory subunit alpha 2): biochemical pActivity 5.2
- PKM (pyruvate kinase M1/2): biochemical pActivity 4.65
- RELA (RELA proto-oncogene, NF-kB subunit): biochemical pActivity 5.73
- RORC (RAR related orphan receptor C): biochemical pActivity 5.32
- SMN1 (survival of motor neuron 1, telomeric): biochemical pActivity 7.5
- TP53 (tumor protein p53): biochemical pActivity 5.65

Compound: PD217277
